Organism: Homo sapiens
Source: Enrichr library PFOCR Pathways 2023
Set type: genes read from a pathway figure of a published paper
Resource: https://pfocr.wikipathways.org/

Genes (28):
- ATM (ATM serine/threonine kinase)
- BCR (BCR activator of RhoGEF and GTPase)
- BLNK (B cell linker)
- CD14 (CD14 molecule)
- CNTF (ciliary neurotrophic factor)
- EGF (epidermal growth factor)
- LAT (linker for activation of T cells)
- LBP (lipopolysaccharide binding protein)
- LCK (LCK proto-oncogene, Src family tyrosine kinase)
- LTA (lymphotoxin alpha)
- LTB (lymphotoxin beta)
- LTBR (lymphotoxin beta receptor)
- LYN (LYN proto-oncogene, Src family tyrosine kinase)
- MALT1 (MALT1 paracaspase)
- NGF (nerve growth factor)
- NLK (nemo like kinase)
- PARP1 (poly(ADP-ribose) polymerase 1)
- PLCG1 (phospholipase C gamma 1)
- PLCG2 (phospholipase C gamma 2)
- TIRAP (TIR domain containing adaptor protein)
- TLR4 (toll like receptor 4)
- TNF (tumor necrosis factor)
- TNFRSF1A (TNF receptor superfamily member 1A)
- TRADD (TNFRSF1A associated via death domain)
- TRAF2 (TNF receptor associated factor 2)
- TRAF3 (TNF receptor associated factor 3)
- VCAM1 (vascular cell adhesion molecule 1)
- XIAP (X-linked inhibitor of apoptosis)

Gene set: PMC7145703 F5
Study: PMC7145703
